# decreased podocyte number

Organism: Mus musculus
Source: Mouse Genome Informatics, Mammalian Phenotype annotations of single-gene genotypes

reduced number of the modified epithelial cells of the visceral layer of the Bowman capsule in the renal corpuscle

Genes whose perturbation gives this phenotype (6):
- Actn4 (actinin alpha 4): Actn4<tm1Mrpk>/Actn4<tm1Mrpk> PMID:17082197
- Ccni (cyclin I): Ccni<tm1Jro>/Ccni<tm1Jro> PMID:16847066
- Cd151 (CD151 antigen): Cd151<tm1Lka>/Cd151<tm1Lka> PMID:18787104
- Crim1 (cysteine rich transmembrane BMP regulator 1): Crim1<Gt(KST264)Byg>/Crim1<Gt(KST264)Byg> PMID:17460146
- Gdnf (glial cell line derived neurotrophic factor): Gdnf<tm1Lmgd>/Gdnf<+> PMID:20943767
- Tnfaip2 (tumor necrosis factor, alpha-induced protein 2): Tnfaip2<tm1.1Ohno>/Tnfaip2<tm1.1Ohno> PMID:33722931

Further genes annotated to more specific terms (3):
- Pdgfrb (platelet derived growth factor receptor, beta polypeptide)
- Magi2 (membrane associated guanylate kinase, WW and PDZ domain containing 2)
- Arhgdia (Rho GDP dissociation inhibitor alpha)

Identifier: MP:0011753
Synonyms: decreased glomerular epithelial cell number; decreased glomerular visceral epithelial cell number; podocytopenia; reduced glomerular epithelial cell number; reduced glomerular visceral epithelial cell number; reduced podocyte number
Parent terms: is a abnormal podocyte morphology
Child terms with annotated genes: absent podocytes (3)
